# MP_ABNORMAL_TRIGEMINAL_GANGLION_MORPHOLOGY

Organism: Mus musculus
Source: MSigDB 2026.2.Mm, Mammalian Phenotype Ontology

any structural anomaly of the group of sensory neuron cell bodies associated with the trigeminal nerve (fifth cranial nerve)

Members (55):
- Zic5 (zinc finger protein of the cerebellum 5)
- Rap1gds1 (RAP1, GTP-GDP dissociation stimulator 1)
- Mecom (MDS1 and EVI1 complex locus)
- Meis2 (Meis homeobox 2)
- Rb1 (RB transcriptional corepressor 1)
- Phox2a (paired-like homeobox 2a)
- Notch1 (notch 1)
- Phox2b (paired-like homeobox 2b)
- Bdnf (brain derived neurotrophic factor)
- Cyp26a1 (cytochrome P450, family 26, subfamily a, polypeptide 1)
- Npc1 (NPC intracellular cholesterol transporter 1)
- Med23 (mediator complex subunit 23)
- Ntf3 (neurotrophin 3)
- Efnb2 (ephrin B2)
- Erbb3 (erb-b2 receptor tyrosine kinase 3)
- Gata3 (GATA binding protein 3)
- Crkl (Crk like proto-oncogene, adaptor protein)
- Morc2a (microrchidia 2A)
- Folr1 (folate receptor alpha)
- Hoxa1 (homeobox A1)
- Chd7 (chromodomain helicase DNA binding protein 7)
- Gbx2 (gastrulation brain homeobox 2)
- Ptch1 (patched 1)
- Ntrk3 (neurotrophic tyrosine kinase, receptor, type 3)
- Nrg1 (neuregulin 1)
- Ngfr (nerve growth factor receptor (TNFR superfamily, member 16))
- Egr2 (early growth response 2)
- Kdr (kinase insert domain protein receptor)
- Trp73 (transformation related protein 73)
- Six1 (sine oculis-related homeobox 1)
- Aldh1a2 (aldehyde dehydrogenase family 1, subfamily A2)
- Foxc1 (forkhead box C1)
- Prdm12 (PR domain containing 12)
- Erbb4 (erb-b2 receptor tyrosine kinase 4)
- Tcof1 (treacle ribosome biogenesis factor 1)
- Scube1 (signal peptide, CUB domain, EGF-like 1)
- Neurog1 (neurogenin 1)
- Chrd (chordin)
- Nedd4 (neural precursor cell expressed, developmentally down-regulated 4)
- Kifbp (kinesin family binding protein)
- Vac14 (Vac14 homolog (S. cerevisiae))
- Man2b1 (mannosidase 2, alpha B1)
- Ntrk1 (neurotrophic tyrosine kinase, receptor, type 1)
- Hipk2 (homeodomain interacting protein kinase 2)
- Sostdc1 (sclerostin domain containing 1)
- Pou4f1 (POU domain, class 4, transcription factor 1)
- Ntrk2 (neurotrophic tyrosine kinase, receptor, type 2)
- Foxi3 (forkhead box I3)
- Tfap2a (transcription factor AP-2, alpha)
- Rdh10 (retinol dehydrogenase 10 (all-trans))
- Erbb2 (erb-b2 receptor tyrosine kinase 2)
- Dlx5 (distal-less homeobox 5)
- Ptk7 (PTK7 protein tyrosine kinase 7)
- Col4a2 (collagen, type IV, alpha 2)
- Mycn (Mycn proto-oncogene, bHLH transcription factor)

Exact source: MP:0001092
